Organism: Mus musculus
Source: MSigDB 2026.2.Mm, GO biological process

Members (8):
Atp11a, Atp11c, Atp8a1, Atp8a2, Atp8b1, Scarb2, Tmem30a, Tmem30b

Gene list: GOBP_AMINOPHOSPHOLIPID_TRANSPORT
aminophospholipid transport
Exact source: GO:0015917
